Curated Gene Ontology annotations of one organism
Evidence codes: EXP inferred from experiment; IPI physical interaction; ISS sequence or structural similarity

fructose 1,6-bisphosphate 1-phosphatase activity (molecular function, GO:0042132)
- fbp (Fructose-1,6-bisphosphate aldolase/phosphatase): enables, EXP PMID:21221938

glycerol kinase activity (molecular function, GO:0004370)
- glpK (Glycerol kinase): enables, ISS

identical protein binding (molecular function, GO:0042802)
- csm1 (CRISPR system single-strand-specific deoxyribonuclease Cas10/Csm1 (subtype III-A)): enables, IPI with UniProtKB:B6YWB8 PMID:25773141

protein binding (molecular function, GO:0005515)
- csm1: enables, IPI with UniProtKB:B6YWC1 PMID:25773141
- csm4 (CRISPR system Cms protein Csm4): enables, IPI with UniProtKB:B6YWB8 PMID:25773141

glycerol metabolic process (biological process, GO:0006071)
- glpK: involved in, ISS

proteasome core complex, alpha-subunit complex (cellular component, GO:0019773)
- psmA (Proteasome subunit alpha): part of, ISS

Organism: Thermococcus onnurineus NA1
